NFE2L2 (NFE2 like bZIP transcription factor 2)
Homo sapiens, ChIP-Atlas target genes

Method: ChIP-seq peaks within 1 kb of the transcription start site, averaged over public experiments; at most 1,000 genes are listed

Genes ranked by mean peak score (1000):
NQO1, TRIM16L, TXNRD1, IKBKG, GCLM, TXN, KEAP1, PRDX1, PIR, RXRA, IFRD1, MTRNR2L2, FECH, ABCB6, MAFG, AHCYL1, GSR, LBR, UNKL, SRXN1, ME1, SQSTM1, MTRNR2L8, BRD2, SRSF2,
MFSD11, OSGIN1, NDUFAF4, KLHL32, CREBZF, RGPD2, RGPD1, HTATIP2, GNAL, NPAS4, LOC388282, ZBTB20, ALDOA, MKLN1, PTGES3, C1S, GHITM, WDR81, IL6, CWC25, FOSL1, MSANTD3, UBC, AIFM2, AMBP,
NUMBL, ADRM1, CAPN2, CLTC, TREX1, CBR1, ZSCAN31, EGLN3, SLC7A11, LAMC1, RFFL, ZNF576, IRGQ, LRP1B, SDCBP2, GSTP1, H4C8, JAKMIP3, PRR5, SLC3A2, CLCF1, ZNF3, UPF2, PSMA3, NUP85,
GABARAPL1, ZCWPW1, MEPCE, MTRNR2L9, FTL, SULT1A4, SULT1A3, AKR1B10, CAMKK1, PDAP1, BUD31, KMT2D, HSPA9, FAM219A, DNAI1, IQSEC3, PCBP1, SLC26A1, STK40, VCP, XKR7, DCTN1, EXOSC5, BCKDHA, NIBAN2,
ICE1, VDAC2, RPS29, FARSB, TALDO1, DLD, ALDH3A2, SPTA1, NUP107, PSMD1, NOL3, UCHL1, BLCAP, HADHB, HADHA, MTRNR2L10, SBNO1, L1CAM, DST, TSNAX, PNO1, TXNL1, SUDS3, YWHAG, TBK1,
TUBA1B, GOSR2, CACTIN, COX7A2L, E2F6, DAGLB, IPO13, BACH1, ANKRD1, SIRT6, CELSR3, INO80, RPL21, TEX19, SEC61B, ALG2, SPRTN, EXOC8, ANAPC7, ANKRD24, BEND6, DRC9, TMED2, ZNF286A, ACYP2,
COXFA4, MRPS7, GGA3, PHF12, PCGF5, MAP2K7, C19orf48P, ZNF335, CHMP7, CIC, MAPKAPK5, SEPTIN12, DDIT3, GTF2A1, ITFG2, SRD5A1, HDX, RTN4, MRPL24, L3HYPDH, DGCR6L, CANX, POLR3F, DZANK1, RBM7,
C11orf71, S100A13, CHTOP, RPL35A, CLPB, SLC1A5, LYRM4, FARS2, RWDD1, SPART, YJU2B, BCL2L13, HNRNPH2, TRMO, SLC35A4, APBB3, RBBP5, EFTUD2, DNAAF19, PSMG2, CEP76, SRSF10, CYCS, ATP6V1G1, F2RL2,
ACVR1, COQ8B, ZC2HC1C, ACYP1, NFE2L2, SUPV3L1, MTMR2, KMT2E, CNTROB, MOK, RPS23, DBF4B, ATP6AP1L, PSAP, COMMD1, CCT4, TUBD1, RPS6KB1, NR1D1, EIF3E, NUP205, BAG6, TSLIG3A, EIF1, ZSCAN30,
SPOP, OPA1, DCDC1, ATP5MC2, ZBTB21, NDUFA12, WDR4, ASPSCR1, RPS12, RHEB, POLR2J3, LONP1, CATSPERD, SCAF11, LARP1, ATP5MG, NRDC, ATP5PO, DDX39B, PPME1, C2CD3, TNFSF9, FAM24B, STAM2, RALGAPB,
TMX1, PDXDC1, HNRNPH1, FAM220A, SMIM22, RPL36, NBPF1, PRIM2, INSM2, SLC35B1, C10orf88, UBN2, TAF9, RAD17, AK6, EID2B, SMC2, DEDD2, THAP5, DNAJB9, SLC67A1, SHMT2, SRP54, RFX1, STAM,
SYNGR4, MRPL45, COX20, NF1, PHF23, NVL, RAB1A, CBX6, CDK14, AP3B1, SAMHD1, VCF1, MTNAP1, SLC39A7, RXRB, ELL, NDUFA6, ANKRD26, CHMP3, TSN, LRRFIP2, ZBED11, TMEM43, ADGRG1, LINS1,
ASB7, OGA, IFT172, PES1, PCNX3, CKS2, ZNHIT1, USP21, PLOD3, POU2F1, CCT5, ATPSCKMT, PSMC5, FTSJ3, TMEM109, EIF2S3, AXDND1, SLC30A5, SUCLG1, HEXIM1, LOC100421372, HSPA14, CDNF, SPC24, SEPTIN9,
COX6A1, ZFAND2A, DDX42, CCDC47, SELENOT, JUND, P2RY6, MRPS18C, IL4I1, HELQ, S100A2, SF3A2, PLEKHJ1, CHCHD4, SEPTIN2, HDLBP, C1orf198, RABIF, SHBG, FXR2, RHBDD3, EWSR1, UNK, CD68, TDP2,
ACOT13, MRPL54, ERCC6, DNMT1, RPRD2, MYBBP1A, C1orf74, GFOD2, SHC1, RASSF1, B9D1, PDRG1, TSPAN10, PIP5K1A, NPLOC4, CREM, OSCAR, NDUFA3, SENP2, CCNI, ENDOG, ZNF12, MAN1B1, VTI1B, USO1,
ZFAND3, TSSC4, LOC100289561, PPP2CA, YIPF2, TIMM29, TOMM7, SAFB2, SAFB, CISD1, NDUFA8, MRS2, MORN5, SEPSECS, RAD21, GTPBP10, UEVLD, RPP38, MCRS1, TRIM46, KRTCAP2, PARK7, PPP1R11, OARD1, NFYA,
PSMD7, STX4, EIF4E, OSER1, PSMA4, ANGEL2, EIF5A, DCAF8, OCIAD1, CRB1, SRSF7, RAB1B, SEC61G, HNRNPA1, CBX5, MTCH2, DYNC2I1, COQ8A, PSMA2, MRPS5, MRPL32, DHDDS, RBM12B, TBL1X, KIFAP3,
AKIRIN2, SAMD4B, CACYBP, GPR146, NFX1, FBXO46, SERTAD1, HEMK2, SYS1, FBXO48, APLF, MEGF8, CEP250, MICALL1, ASNSD1, ASDURF, TLN2, MSL2, PSMB6, SNW1, ASB8, RSRP1, PAGR1, ZMYM1, ATXN7L3B,
TUBA1C, SLC25A45, TUBG2, REXO1, IFNAR1, OR8B4, SLC60A2, ZMYM4, ARF4, METTL3, PSMD14, TMED4, VMAC, NDUFA11, CDKL3, LIN54, UBXN4, RSL1D1, IDE, GOPC, TESK1, TCTA, RHOA, BMERB1, MRPL17,
ZNF285, SCAMP3, RAB18, ZBTB43, EIF2S2, KNL1, DEMA1, CAPNS1, HBS1L, BTRC, BTF3, SULT1A1, SH2D5, SCRT1, BAHCC1, RPL27, PNPLA8, DHX34, DHRS7B, ABHD4, ADI1, WIPF2, EEF1G, SNRPB2, CNOT1,
EIF2S1, ATP6V1D, ANGEL1, PSMD12, INTS7, DTL, ATG5, SPG11, PWP1, ZNF559-ZNF177, ZNF559, CDV3, EED, PSMB5, PNN, GBA1, TOMM20, NOB1, GDF5, CPLX2, KDM3A, EXOSC2, RPL8, ERCC2, DLX4,
ELOF1, ERGIC3, EID2, TIMM9, KIAA0586, VGLL4, ZBTB17, GLIPR1L2, MTHFD1, YIF1A, RABL2B, DCTN2, ZNF747, VGF, INTS3, YARS2, KANK1, CD320, COX18, ASCC1, ANAPC16, ZNF483, THAP7, DCAF12, TIA1,
MIS18A, SPRY4, NEBL, COG6, HINFP, BCL6B, SLC2A11, COP1, RDM1, OXSM, NGLY1, TMEM37, TRIM54, UBE2Z, FNBP4, ISCU, KLHL27, ATP6V1F, STARD10, NAPG, XRCC5, TMED1, SPATC1L, CARNMT1, TMEM259,
PPP2R3B, PDCD2L, NDST1, IRF3, ELK3, EIF3J, BCL2L12, EMP3, KRT80, ZNF652, DPYSL2, CAPRIN1, AFTPH, WDR62, THAP8, LIAT1, SCOC, KDM2A, USP1, AIP, ZNF74, PDCD6IP, SWI5, GOLGA2, DUSP8,
EIF4ENIF1, RBAK-RBAKDN, RBAK, APC, RPL5, PLK4, ENDOV, GZF1, TMEM209, ATF6B, MAP2K3, SMARCC1, MAPRE2, ZC3H15, NDUFS7, CCNT2, DNAJC25-GNG10, DNAJC25, SCAND1, SART1, FADS2, MKNK1, SLC12A4, COMMD8, LMNA,
SAMTOR, AP1G1, RPL7, RDH10, HTR5A, ZRANB2, PALB2, KARS1, DCTN5, AP1M1, MLH3, CACUL1, AFG3L2, TFB2M, CNST, SEC24C, MFAP1, SKIC3, GEMIN2, ARSK, DAAM1, POFUT2, SPTLC1, B3GALNT2, PHF14,
GSN, ADK, KIAA0930, NADK, IPO11, EEF1A1, BLOC1S4, SCNM1, LYSMD1, SMG9, BHMT2, GNPDA2, RABGGTB, SMAD4, PTPN23, PROSER1, NHLRC3, TRAPPC3, ZCCHC7, RPL19, NOL7, NFU1, TOR1AIP1, PABIR1, EDEM2,
RNF139, PITPNB, ZNF667, TAOK2, AFG2B, GATM, EIF2AK1, ABCF1, TM9SF1, PSMA6, ABCG1, PPP1R12B, MDC1, ZNF473, VRK3, P4HB, CLPTM1, CHORDC1, NDEL1, CBLL1, VCPIP1, SULT1A2, PAM16, C8orf44-SGK3, AGFG2,
UBQLN1, PSMA1, KIF22, CSNK1A1, AP3M1, POT1, ZNF182, SPACA5, STX8, LPXN, CFAP52, AMT, TMEM14A, SLC7A8, POP7, CHMP5, BAG1, NAA25, G3BP1, WDR5B, RMND1, DCPH1, KIF3A, TBCB, POLR2I,
GPR137, MYNN, DTX2, SH3BP4, GRB2, PGLS, CCDC97, CCDC12, VMP1, RAB30, PTRH2, ZNF717, TRIM37, KHDRBS1, SNAP25, KCNMA1, CXCL8, CLCN3, THAP11, NBPF15, MED4, SDCCAG8, COQ3, CEP170, PARP2,
SACK1H, THOC3, ZNF527, NARF, SBDS, RAPGEF6, FAM219B, UROS, RFXANK, EPHA10, BORCS8, BCCIP, FZR1, RANBP3, SPTY2D1, RRAS, STRN3, SLC41A2, AP4S1, TUBA1A, POLR2E, PLA2G4C, SELENOK, SELENOF, HS2ST1,
ZNF106, TIMM13, NKIRAS1, CFDP1, IQCC, CCDC167, DPH6, ZNF546, RPAP3, MRI1, TCP1, MRPL18, INTS2, PGS1, AKTIP, PAK1IP1, C6orf52, TMEM115, RBM19, ZNF391, SULT6B1, CEBPZOS, ANXA7, POM121, KDM8,
MAFF, RBKS, PRCD, GPSM3, BABAM2, THOP1, EIF3K, CKS1B, SOS1, PELI1, HSDL2, HEXIM2, TUBB3, IL7R, UQCRB, DYNC1LI1, MED20, BYSL, TFG, MTRNR2L6, ZNF526, ELP6, ZFYVE27, TMBIM6, PCGF1,
MED28, JUN, BRD10, UBE2A, RTCA, RBFOX2, MYCBP2, BLOC1S2, PSMC1, IFT27, ASXL2, CDC5L, DNAJB1, PIGF, CRIPT, ACADVL, HGS, DUS3L, ARL16, TECR, RNF40, PCNA, MEST, CFAP119, U2AF2,
ACTR10, MAPKAP1, SART3, TFE3, POLR2J2, TMEM141, STK32C, PHB2, LRRC27, MAPK7, DPP9, ZMAT2, CYP4F3, ZBTB4, POLR2A, LAPTM4A, SDHB, CHPF2, WARS2, RPLP1, PHACTR4, RBM12, CPNE1, STPG2, RIDA,
POP1, NFKBIE, MAP4K1, SZRD1, SLC39A6, TBC1D17, AKT1S1, PFKFB4, SLC35D1, PDIA5, GTF2I, ILF3, ZNF14, SERTAD3, UBE4A, MRTO4, EMC1, CSDE1, CDC7, C6orf136, KIF3B, ARMC5, RSPH3, PGP, PEX16,
DUSP16, CCDC86, SNRPD2, QPCTL, NAGK, MIDEAS, AKT2, MAD2L1, GPBP1L1, PSMB1, PARD6A, ACD, ZFP91, COPB2, LYPLA1, BANP, INTS10, MRPL12, INTS13, FGFR1OP2, SS18L2, LDHA, EID1, STX12, LOC390877,
GTF2F1, HEATR5B, GPATCH11, MYPOP, ZNF658, PRR7, ZNF281, MRPL10, LRRC46, TMEM106B, CCT8, RPL13A, CLP1, JMJD1C, NF2, IFT88, CFAP206, ANKRD54, PSENEN, ING1, CYTH2, SINHCAF, SOD1, ZMYND8, MRPS18B,
DENR, MMADHC, TSPAN12, SDHD, PNRC1, IRF2BPL, TBC1D5, RABL2A, NUDCD2, HMMR, MRTFA, TARS1, NME6, PLTP, DDX41, HBP1, CSE1L, ZNFX1, MYO9B, HAUS8, BORCS7, ZNF764, BLOC1S5, SDR39U1, TMUB2,
SF1, PAIP2, EMSY, NPAT, DNAAF3, CTNNA3, ATM, PFDN1, SPDL1, TERF2IP, RPL14, RBM14-RBM4, RBM14, ATF3, GPR3, PPP1R15A, GON4L, DDX56, PSMD11, CCDC150, RPS27A, CSTF1, CLHC1, AURKA, STMP1
